microRNA set: UGAAAUG
Species: Mus musculus
Database: miEAA, miRBase Seed family mature

microRNAs (1):
mmu-miR-203-3p
